Cell type: Primitive streak cell, Embryonic stem cell
Species: Mus musculus
Database: CellMarker 2.0
Papers: Reconstruction of dynamic regulatory networks reveals signaling-induced topology changes associated with germ layer specification. Stem cell reports 2022 (PMID 35090587)
Tissue: Embryonic stem cell
Condition: normal

Marker genes (1):
- BRACHYURY (T): experiment (PMID 35090587)
